Organism: Homo sapiens
Source: DisGeNET, all sources
Class: Neoplastic Process

Score 0.3 or more (12):
EZH2, PTGS2, TP53, SOCS1, TNFAIP3, CSF3, PTPN1, JAK3, MIR143, MIR145, NRAS, EAF2

Score 0.1 to 0.3 (101):
- LGALS1 (galectin 1)
- FAS (Fas cell surface death receptor)
- CCND1 (cyclin D1)
- IGH (immunoglobulin heavy locus)
- BCL10 (BCL10 immune signaling adaptor)
- MALT1 (MALT1 paracaspase)
- FOXP1 (forkhead box P1)
- ATM (ATM serine/threonine kinase)
- BIRC3 (baculoviral IAP repeat containing 3)
- RASGRP1 (RAS guanyl releasing protein 1)
- FASLG (Fas ligand)
- NBN (nibrin)
- ADA (adenosine deaminase)
- PARP1 (poly(ADP-ribose) polymerase 1)
- AKT1 (AKT serine/threonine kinase 1)
- ALK (ALK receptor tyrosine kinase)
- XIAP (X-linked inhibitor of apoptosis)
- ARR3 (arrestin 3)
- BAK1 (BCL2 antagonist/killer 1)
- BAX (BCL2 associated X, apoptosis regulator)
- BCL2 (BCL2 apoptosis regulator)
- BCL2L1 (BCL2 like 1)
- BCL6 (BCL6 transcription repressor)
- PRDM1 (PR/SET domain 1)
- BTK (Bruton tyrosine kinase)
- CASP3 (caspase 3)
- CASP8 (caspase 8)
- CASP9 (caspase 9)
- CASP10 (caspase 10)
- CASR (calcium sensing receptor)
- CAT (catalase)
- CD19 (CD19 molecule)
- MS4A1 (membrane spanning 4-domains A1)
- CD22 (CD22 molecule)
- TNFRSF8 (TNF receptor superfamily member 8)
- CD40 (CD40 molecule)
- CDKN2A (cyclin dependent kinase inhibitor 2A)
- CRK (CRK proto-oncogene, adaptor protein)
- MAPK14 (mitogen-activated protein kinase 14)
- CTNNB1 (catenin beta 1)
- CXADR (CXADR cell adhesion molecule)
- DDIT3 (DNA damage inducible transcript 3)
- PTK2B (protein tyrosine kinase 2 beta)
- MTOR (mechanistic target of rapamycin kinase)
- GABPA (GA binding protein transcription factor subunit alpha)
- IL1B (interleukin 1 beta)
- IL2 (interleukin 2)
- IL4 (interleukin 4)
- IL6 (interleukin 6)
- IL10 (interleukin 10)
- IRF4 (interferon regulatory factor 4)
- JAK2 (Janus kinase 2)
- MCL1 (MCL1 apoptosis regulator, BCL2 family member)
- MME (membrane metalloendopeptidase)
- MMP9 (matrix metallopeptidase 9)
- MYC (MYC proto-oncogene, bHLH transcription factor)
- MYD88 (MYD88 innate immune signal transduction adaptor)
- NFE2L2 (NFE2 like bZIP transcription factor 2)
- PAX5 (paired box 5)
- PCNA (proliferating cell nuclear antigen)
- ABCB1 (ATP binding cassette subfamily B member 1)
- PIK3CA (phosphatidylinositol-4,5-bisphosphate 3-kinase catalytic subunit alpha)
- PIK3CB (phosphatidylinositol-4,5-bisphosphate 3-kinase catalytic subunit beta)
- PIK3CD (phosphatidylinositol-4,5-bisphosphate 3-kinase catalytic subunit delta)
- PIK3CG (phosphatidylinositol-4,5-bisphosphate 3-kinase catalytic subunit gamma)
- PPARG (peroxisome proliferator activated receptor gamma)
- PRKAR1A (protein kinase cAMP-dependent type I regulatory subunit alpha)
- PRKCD (protein kinase C delta)
- MAPK1 (mitogen-activated protein kinase 1)
- MAPK3 (mitogen-activated protein kinase 3)
- MAPK8 (mitogen-activated protein kinase 8)
- PTEN (phosphatase and tensin homolog)
- REL (REL proto-oncogene, NF-kB subunit)
- SPG7 (SPG7 matrix AAA peptidase subunit, paraplegin)
- STAT3 (signal transducer and activator of transcription 3)
- TGFB1 (transforming growth factor beta 1)
- TNF (tumor necrosis factor)
- VEGFA (vascular endothelial growth factor A)
- AIMP2 (aminoacyl tRNA synthetase complex interacting multifunctional protein 2)
- TCL1A (TCL1 family AKT coactivator A)
- BECN1 (beclin 1)
- PDLIM7 (PDZ and LIM domain 7)
- GRAP2 (GRB2 related adaptor protein 2)
- NR1I3 (nuclear receptor subfamily 1 group I member 3)
- BCL2L11 (BCL2 like 11)
- TRIM13 (tripartite motif containing 13)
- AHSA1 (activator of HSP90 ATPase activity 1)
- TNFSF13B (TNF superfamily member 13b)
- SIRT1 (sirtuin 1)
- RNF19A (ring finger protein 19A, RBR E3 ubiquitin protein ligase)
- POLDIP2 (DNA polymerase delta interacting protein 2)
- CD274 (CD274 molecule)
- RTEL1 (regulator of telomere elongation helicase 1)
- KRT20 (keratin 20)
- AICDA (activation induced cytidine deaminase)
- IL21 (interleukin 21)
- MIR155 (microRNA 155)
- MIR21 (microRNA 21)
- MIR34A (microRNA 34a)
- MIR17HG (miR-17-92a-1 cluster host gene)
- CXADRP1 (CXADR pseudogene 1)

Score below 0.1, mostly text-mined (1295):
CD40LG, HSPA5, ICAM1, MMP2, PTPRC, TLR4, TCL1B, BCL11A, BAD, BCL3, BCL9, BDNF, BID, HIF1A, HMOX1, PDCD1, SDC1, BAG3, BBC3, IL22, ANXA5, CXCR5, CD38, EGFR, EPHB2,
IFNG, MDM2, NFKB1, SOD1, STAT6, TNFRSF10B, CARD11, MIR17, CDK4, COL11A2, ESR1, IFI27, CXCL8, NCAM1, NPM1, PDE4B, PSMD9, RELA, STAT5A, STAT5B, VIM, TP63, ZNRD2, DCTN6, PDCD4,
TMED7, GDE1, TICAM2, TMED7-TICAM2, H3P23, APAF1, BIRC2, BCL2A1, BCL2L2, BCR, BRAF, CASP7, CCND3, CD28, CD37, CDK2, CDK6, CDKN1A, CDKN1B, DDX6, FCER2, GFAP, GSK3B, HSP90AA1, TNFRSF9,
SH2D1A, NOTCH1, NOTCH2, PIM1, PKM, PLK1, SLC2A1, XPO1, ZAP70, CDR3, TNFSF10, SQSTM1, KLF4, ABCG2, PPARGC1A, ATF6, BACH2, PWWP3A, TNFRSF13C, MIR146A, MIR15A, BCL2L2-PABPN1, ACTB, ANGPT2, BMI1,
BNIP3, CD79A, CD79B, CDC25A, CCN2, CTLA4, DFFA, DFFB, EGF, EP300, ERBB2, ERCC1, ERN1, FCGR3A, FOXO1, FN1, FOS, GATA4, IGF1R, IL13, IL15, IL17A, KIT, MDM4, MGMT,
MKI67, ABCC1, MUC1, NOS3, PGR, PMAIP1, POU2F2, PTPN6, RPE65, SLC22A2, SOX11, SYK, SYT1, TP73, TRAF3, UVRAG, CXCR4, NR0B2, TNFSF13, CKAP4, IL24, TBC1D9, SMUG1, FAM215A, IGK,
RMDN1, TLR9, GORASP1, WNK1, MAP3K19, ARHGAP24, MIR503, LOC102723407, LOC102724971, ABL1, ANXA1, BIRC5, ATR, BAG1, BIK, BMP4, CCND2, CD14, CD44, CD70, CDK1, CDH1, CHI3L1, ABCC2, CREB1,
CSF2, CYLD, DECR1, E2F1, FCGR2A, FH, FHIT, FOXM1, FOXO3, GJA1, GTF2H1, NR4A1, IDH1, IGF1, IGL, IL5, IL10RA, INPP5D, JAK1, LMO2, CIITA, MMP13, MPO, MSH3, MT-CO2,
POLD1, PRTN3, PTPRJ, CCL2, CCL3, CXCL12, TRBV20OR9-2, TERT, TIMP1, TIMP2, UCP2, VCAM1, VDR, WNT5A, XBP1, KMT2D, HDAC3, SOCS3, MTA1, MSC, ADIPOQ, ROCK2, LITAF, KMT2B, AKT3,
DNM1L, PRMT5, CIB1, KHDRBS1, NUP62, DCTN4, IL23A, RMDN3, SYBU, MIB1, BCL2L12, TSLP, KLHL6, RMDN2, GCSAM, NEAT1, CLEC4D, MIR125A, MIR18A, MIR19A, MIR20A, MIR214, MIR27A, MIR29B1, MIR29B2,
MEF2B, COMMD3-BMI1, MTCO2P12, ADM, AGT, AKT2, APRT, ARG1, RHOH, B2M, OPN1SW, BRCA2, CA9, CASP4, RUNX2, RUNX1, CBL, CCK, CCNB1, CD5, CD27, CD80, CD47, CD81, CDKN2B,
CD52, CHEK1, CLU, CCR5, COL2A1, CR2, CX3CR1, CYBA, DUSP4, EPHA7, EPO, ESR2, ETV6, FCGR2B, FGF2, FLT1, KDSR, G6PD, GATA3, GBA1, CXCR3, GPX4, NR3C1, GSTP1, GZMB,
H2AX, HK2, HLA-DOA, HMGB1, TLX1, HSPA4, HTC2, IFNA1, IFNA13, IGFBP3, IL1A, IL2RA, IL7, IL9, IL10RB, ISG20, ITGAE, ITK, JUN, JUNB, KRAS, LAMP1, STMN1, LIG4, SMAD1,
MAP3K5, MFAP1, CD99, MITF, KMT2A, MMP3, MMP7, MNDA, MTHFR, MTR, NFKB2, NFKBIE, NOS2, NPR2, OCA2, TNFRSF11B, PAEP, PRKN, PDE4A, PECAM1, PMS1, MAPK9, MAP2K1, PTPN11, REG1A,
REV3L, SNORD15A, ROS1, CCL4, SKP2, SMARCB1, SOAT1, SOD2, SOX2, SPN, SPP1, STAT1, STIM1, STK11, MAP3K7, TAT, TCF3, ZEB1, TGFA, TGFB2, THBS1, THY1, TIMP3, TLR2, TNFRSF1A,
TRAF6, TXN, TXNRD1, DYNLL1, IRS2, RIPK1, TNFSF9, TNFRSF6B, TNFRSF10A, CES2, CFLAR, ARHGEF7, HSPB3, CLDN1, LONP1, GSTO1, NCOR2, HDAC9, KEAP1, MFN2, SRA1, HDAC6, HUWE1, TRIM28, ABCC4,
KLF2, VAV3, ANP32B, CXCL13, NES, HSPH1, CILK1, ATMIN, BRD4, CADM1, IBTK, LRIG1, HPGDS, IGHV3OR16-7, IGHV3-69-1, IGHV3-52, REM1, BLNK, VPREB3, DUOX2, NOX4, ASCC1, LEF1, MAP3K20, TPCN1,
DUOX1, TET2, AHI1, BATF3, MYDGF, CARD9, DCLRE1C, IL25, BCL11B, MUL1, RTL10, MAP1LC3B, SESN2, SNORD35B, FYRD1, SNORD14B, SNORD14C, SNORD14D, SNORD14E, WNT3A, BMF, MIR155HG, BTLA, CBLL2, PIKFYVE,
IL4I1, LYPD5, MIR106B, MIR126, MIR142, MIR148A, MIR150, MIR16-1, MIR19B1, MIR200C, MIR204, MIR206, MIR23A, MIR29A, MIR30A, MIR92A1, MIR98, PIM3, MIR339, MIR340, MIR196B, MIR361, MIR146B, MIR613, POTEF,
LINC02605, H3P10, H3P40, NAT2, ABL2, ACACB, ACHE, ADCYAP1R1, ADRB2, AFP, JAG1, AGTR1, NR0B1, AK2, ALB, ALDH1A1, ALOX5, AMFR, ANGPT1, ANPEP, ANXA2, ANXA6, APC, APCS, AIRE,
APOE, APP, AQP4, AQP5, AR, RHOA, STS, ASCL2, ASNS, ASS1, SERPINC1, ATF4, RERE, ATP2A1, ATP2A2, ATP5F1A, ATP5MC1, ATP5MC2, ATP5PF, BACH1, NBEAP1, TNFRSF17, BMP6, BMPR1A, BOK,
BTF3P11, BTG1, SERPING1, CAPG, CASP1, RUNX1T1, CBFA2T3, CBLB, CCKBR, CCNE1, CCNH, CD6, CD86, CD33, CD34, ENTPD1, CDC42, CDH2, CDH13, CDK9, CDKN2C, CDS1, CEACAM5, CEBPA, CEBPB,
CEL, CFL1, CTSC, CHUK, CLTC, CCR4, CCR7, CNC2, KLF6, CLDN7, CR1, CREBBP, ATF6B, CRYZ, CS, CSF1R, CSPG4, CTBP1, CYBB, CYP17A1, CYP19A1, DAP, NQO1, DKC1, DNMT3A,
DOCK2, DPP4, ATN1, DSG2, DSPP, DUSP2, DUSP5, E2F3, EBF1, EDN1, EEF2, EFNB3, EGR1, EIF4A1, EIF4A2, EIF4E, EIF4EBP1, CTTN, ENDOG, EPAS1, EPHA1, EPHA5, EPHX1, ERCC2, ERCC5,
ESRRA, ETS1, ETV5, F2R, F3, F7, F10, FAU, FBP1, FCER1A, FCGRT, FGF3, FGF7, FGF13, FGFR1, FGFR3, FGFR2, FGFR4, FGR, VEGFD, FOXC1, FLT3, FLT4, FMOD, FMR1,
FOLH1, FOSB, FOSL2, GAPDH, GATA1, GBE1, GCG, GDNF, GFRA1, GGT1, GHRH, GLB1, GLDC, GLI1, GLI2, GNB3, GRIA2, GRIK2, CXCL1, GRP, GSK3A, GSS, GSTA4, GSTM1, GSTT1,
GUK1, GZMM, HAL, HBG1, HBG2, HCCS, HDAC1, HDAC2, HELLS, HGF, HGFAC, HIC1, HIP1, HLA-DRB1, HLA-G, HMGCR, HNF4A, HNRNPD, HNRNPK, HNRNPL, HOXA6, HOXC5, HOXC6, HP, HPR,
HES1, HSF1, HSPA1A, HSPA1B, HSPB1, HSPB2, HSPD1, HTN3, ICAM3, IRF8, ID2, ID3, IDH2, IFN1@, IFNGR1, IFNGR2, IGF2, IGFBP7, IGHD, JCHAIN, IL1R1, IL1RN, IL3RA, IL4R, IL7R,
CXCR2, IL11RA, IL12A, IL15RA, ILF2, ILK, INS, INSR, PDX1, IRF5, ITGA4, ITGA5, ITGAL, ITGB1, ITGB2, ITGB3, ITPKB, ITPR1, ITPR3, JUND, KDR, KIR3DL2, KRT5, KRT19, LAG3,
LAIR1, LBR, LCN2, LCP1, LDHA, LEP, LGALS3, LHCGR, LYL1, LYN, TM4SF1, MAD2L1, SMAD2, SMAD3, SMAD7, MAP4, MAP6, MAPT, MBP, MCF2, MCM3, MCM7, CD46, MECP2, MEF2D,
MAP3K1, MET, CXCL9, MIP, MLH1, AFF1, FOXO4, MMP1, MMP14, MOS, CD200, MPZ, MRE11, MSH2, MST1, MSX2, MT-CO1, MTHFD1, MT-ND4, MXI1, MYB, MYBL1, MYCL, MYCN, NAIP,
NUCLEOLIN, SEPTIN2, NEK2, NFATC1, NFE2L1, NFKBIA, NME1, NOS1, NOVA1, NRF1, NTF3, OVOL1, SERPINE1, SERPINB2, PAK1, PC, CDK16, PDCD2, SLC25A3, PIGR, PIK3R1, PLXNA2, PML, PMP22, PODXL,
POMC, PON1, POU2F1, PPARA, PREP, PRF1, PRKAA1, PRKAA2, PRKAB1, PRKACG, PRKCB, PRKCE, MAPK7, MAP2K7, PRL, PSMC1, PSMD10, PTGER4, PTHLH, PTPN2, PTPN4, PTPN7, PTPRA, PTPRG, NECTIN2,
PXN, PYCR1, RAC1, RAD51, RANGAP1, RARA, RARG, RBL1, RFC4, RIT2, RMD1, RMRP, BRD2, RPL10, RPL17, RPS6, RRAS, S100A6, SATB1, ATXN1, CCL17, SELENOP, SET, SGCB, SGK1,
SLC2A2, SLC2A3, SLC2A4, SLC4A2, SLC8A1, SLC22A1, SNAI2, SMARCA1, SMN1, SMN2, SNCA, SOX5, SP1, SPARC, SPI1, SRC, STC1, AURKA, CNTN2, TCF4, HNF1A, TRB, TRG, TRGC1, TEAD1,
TMBIM6, TEK, TFPI, TFRC, TGFBR2, TH, TCHH, TIA1, TK1, TLE1, TMSB4X, CLDN5, TPM3, TPO, TPT1, CRISP2, NR2C2, HSP90B1, TRAF1, TRAF2, TRIO, TRPC6, TTR, TNFRSF4, UBE2I,
UCHL1, UCP1, KDM6A, VAV1, VCP, VDAC1, VDAC2, VEGFC, EZR, WEE1, WNT6, WNT7A, WNT11, XRCC1, XRCC5, YES1, YY1, CNBP, ZNF124, ZBTB17, MAP3K12, DNALI1, MANF, MAFK, NR4A3,
SLC25A16, PDHX, SLC7A5, ARID1A, H4C9, H4C1, H4C4, H4C6, H4C12, H4C11, H4C3, H4C8, H4C2, H4C5, H4C13, H4C14, MAP4K3, PIAS1, PSMG1, NCOA1, HYAL2, TNFSF14, TNFRSF14, RIPK2, NRP1,
PROM1, PER2, VNN1, SPHK1, P4HA2, NOL3, MAP3K14, PRC1, PIAS2, ATG12, PDCD5, MFHAS1, KL, ZFYVE9, ITM2B, ATG5, ONECUT2, MAGED1, EEF1E1, GOSR1, BAG2, RAB3D, H6PD, WTAP, NCOR1,
ESPL1, HDAC4, BCLAF1, SPATA2, MELK, GAB2, TLK1, KIF14, OXSR1, MVP, BCL2L10, PTPRU, BCAP31, NAMPT, EBI3, ZNF197, SPRY2, ABCA7, CPQ, YAP1, TOMM40, CLEC10A, ARPC1A, PDLIM5, IGF2BP1,
CTCF, PLK2, NEK6, CFHR3, RALBP1, BTG3, COPS5, METAP2, SLC27A5, RIPK3, PIM2, NUS1P3, WWP2, ESM1, IL1RAPL1, RASSF1, STK38, PHB2, IKZF2, CHSY1, MLXIP, KLRK1, SCAP, FAIM2, SEPTIN6,
SASH1, SIRT4, SIRT3, COMMD3, HEY1, ISCU, CBX7, KAT6B, CABIN1, AMACR, DAPK2, CD2AP, PPP1R15A, GSPT2, BRD1, HYPK, TNFAIP8, PRDX5, TXN2, POT1, NELFB, ZNF521, CLIC4, OSBPL3, AUTS2,
PTPN22, NUPR1, MTBP, STK39, HTRA2, IGHV3-75, TRBV16, TRBV7-9, TRBC1, DEXI, PYCARD, MYLIP, CLEC2D, CARD10, ICOS, LRP12, NOP53, FOXP3, TMED5, ADIPOR1, HSPA14, TNFRSF12A, PLA1A, ATRAID, TRPV2,
NAT8B, CDK5RAP1, RSF1, FXYD5, RIPK4, DLL4, DDX56, FBLIM1, TRPM4, BCOR, TUG1, LAMTOR1, RMND1, FKBP14, PTCD3, ATG16L1, SOBP, PRMT6, FBXW7, PIDD1, MEG3, SOX6, STAP2, AMBRA1, NLRP2,
MFN1, AP5M1, KDM3A, BEX1, PBK, RAB5IF, PCDHGA3, TRPV5, DIABLO, SAR1A, TCEAL7, MFF, PCNP, GOPC, SMURF1, SALL4, BIRC6, SHROOM4, HACE1, SEMA6A, PCDH10, TRMT9B, LY6G6D, LGR6, GAS5,
TP53AIP1, PCGEM1, TSPYL2, SLC28A3, IFIH1, DNAI2, SMURF2, RFX7, PINK1, CDK15, TRPM8, MCPH1, VTCN1, TBL1XR1, HAND2-AS1, CFAP69, MYCT1, FBXO11, TET1, CPEB4, ZKSCAN3, PDCD1LG2, TRIM11, CDT1, FCRL5,
FCRL4, DOHH, PARP9, CD99L2, JAM3, ZRANB3, USP44, PCGF6, SETD3, NBPF3, TCHP, MCM8, SPZ1, GLIS2, FCRLA, HAVCR2, ORAI1, UBASH3B, SCIN, SIGLEC10, PYGO2, IL33, DNER, TP53INP1, EGLN3,
CYTOR, NACC1, NLRP3, CTHRC1, NUS1, HSPA12B, LRG1, TMEM132D, H4C16, TPPP2, OSCP1, IQGAP3, ROMO1, PDIK1L, DNAJB7, PEBP4, UBR1, ACSF3, TXLNA, TET3, TIGIT, PRSS55, MARCHF8, RNF182, RNASEH1,
IL27, SLC39A5, BRAFP1, LIN9, SERPINA9, TSPAN33, CAVIN4, SLC35B2, NCR3LG1, IL31, GPR15LG, RTL1, CEACAM16, LIN28B, LOC390714, SMIM10L2A, GASAL1, LINC01194, ERVFRD-1, MIRLET7B, MIRLET7C, MIRLET7F1, MIR106A, MIR122, MIR130B,
MIR132, MIR134, MIR140, MIR183, MIR196A1, MIR203A, MIR205, MIR210, MIR221, MIR223, MIR28, MIR34C, MIR96, PLIN5, ZFAS1, XRCC6P5, MIR326, MIR337, MIR338, MIR342, MIR371A, TARP, MIR429, H4C15, MIR20B,
MIR433, MIR491, MIR494, MIR519D, MIR455, SMIM10L2B, NCF1, GGTLC5P, MIR539, SCARNA2, MIR625, MIR647, GGTLC3, GGT2P, CCR2, GGTLC4P, MIR671, MIR802, TSL, HOTAIR, MIR744, MIR935, MIR874, IL40, MIR1224,
MIR1470, MIR1915, MIR1271, MIR1301, MIR1180, ZEB2-AS1, MIR3188, MIR2909, MIR3918, OCLN, RPL17-C18orf32, KLRC4-KLRK1, SERF2-C15ORF63, H3P12, PCAT1, SAMD9L, BISPR, LOC105379528, MNS16A, H3P24

Disease: B-Cell Lymphomas
UMLS: C0079731
